cyclin-dependent protein serine/threonine kinase regulator activity (GO:0016538)
Mus musculus, miEAA, GO Annotations indirect mature

microRNAs (62):
- mmu-miR-5110
- mmu-miR-302a-3p
- mmu-miR-335-3p
- mmu-miR-199a-5p
- mmu-miR-541-5p
- mmu-miR-466p-3p
- mmu-miR-129-5p
- mmu-miR-195a-5p
- mmu-miR-148b-3p
- mmu-miR-466e-3p
- mmu-miR-466l-5p
- mmu-miR-133a-3p
- mmu-miR-30a-5p
- mmu-miR-692
- mmu-miR-503-5p
- mmu-miR-466m-3p
- mmu-miR-362-3p
- mmu-miR-15a-5p
- mmu-miR-758-3p
- mmu-miR-181a-5p
- mmu-miR-145a-5p
- mmu-miR-669m-3p
- mmu-miR-466b-3p
- mmu-miR-26a-5p
- mmu-miR-362-5p
- mmu-miR-1b-5p
- mmu-miR-208a-3p
- mmu-miR-466c-3p
- mmu-miR-124-3p
- mmu-miR-466a-3p
- mmu-miR-324-3p
- mmu-miR-466d-3p
- mmu-miR-152-3p
- mmu-let-7b-5p
- mmu-miR-30e-5p
- mmu-miR-122-5p
- mmu-miR-208b-3p
- mmu-miR-449a-5p
- mmu-miR-1897-5p
- mmu-miR-497a-5p
- mmu-miR-34a-5p
- mmu-miR-297a-5p
- mmu-miR-466d-5p
- mmu-miR-340-5p
- mmu-miR-16-5p
- mmu-miR-9-5p
- mmu-miR-329-3p
- mmu-miR-1960
- mmu-miR-148a-3p
- mmu-miR-5113
- mmu-miR-467g
- mmu-miR-466i-5p
- mmu-miR-466k
- mmu-miR-201-5p
- mmu-miR-466o-3p
- mmu-miR-297b-3p
- mmu-miR-540-3p
- mmu-miR-30c-5p
- mmu-miR-466n-3p
- mmu-miR-155-5p
- mmu-miR-125b-2-3p
- mmu-miR-499-5p
